Organism: Saccharomyces cerevisiae
Source: YeastEnrichr library GO Biological Process 2018
Set type: genes annotated to a Gene Ontology biological process

Genes (28):
GPI18 MCD4 ARV1 GWT1 CWH43 TED1 GPI2 GPI13 GPI19 PER1 ERI1 CDC1 GPI11 GPI1 YJL132W GPI14 SPT14 BST1 DPM1 GPI10 GUP1 IPT1 PBN1 SMP3 GPI12
PGA1 LAS21 GPI15

Gene set: GPI anchor metabolic process (GO:0006505)
